Kinase: ROS1 (ROS proto-oncogene 1, receptor tyrosine kinase)
Species: Homo sapiens
Database: KEA3, HIPPIE library
Content: binding partners from HIPPIE

Interacting proteins (10):
- EGFR (epidermal growth factor receptor)
- FGFR4 (fibroblast growth factor receptor 4)
- GRB2 (growth factor receptor bound protein 2)
- IKBKG (inhibitor of nuclear factor kappa B kinase regulatory subunit gamma)
- LACTB (lactamase beta)
- PKM (pyruvate kinase M1/2)
- PTPN1 (protein tyrosine phosphatase non-receptor type 1)
- PTPN11 (protein tyrosine phosphatase non-receptor type 11)
- PTPN6 (protein tyrosine phosphatase non-receptor type 6)
- VAV3 (vav guanine nucleotide exchange factor 3)
